# LINC00877

Organism: Homo sapiens
Source: Enrichr library lncHUB lncRNA Co-Expression
Set type: genes whose expression correlates most with the named gene across public RNA-seq samples
Resource: https://amp.pharm.mssm.edu/lnchub/

Genes (100):
TIPE2, MYO1G, LMO2, AKNA, ITGAL, FCN1, LAPTM5, SPI1, RASGRP4, WAS, NLRP4, GMIP, LCP1, INPP5D, NCF1, DOK3, SNX20, NLRP12, HVCN1, CYBB, LTA, RELT, ARHGAP30, GCSAM, NCF4,
CD37, KLHL6, TNFRSF13C, EBI3, ARHGAP25, FGD2, PTPRC, TLR8, SIGLEC9, SMAP2, SIRPD, SP140, IRF8, LYL1, PLEK, SCIMP, NLRC4, C19orf38, LILRA1, CD19, ITGAX, MEFV, POU2F2, CYTH4, LST1,
MYO1F, RIPOR2, FUT7, CNR2, NFAM1, ARHGAP9, SIRPB2, MPEG1, IKZF1, MNDA, CD53, CD300C, HK3, CD300LF, CLEC12A, CD300E, SASH3, IL21R, FMNL1, LILRB2, MOB3A, HCLS1, MAP4K1, LILRB1, LIMD2,
GPR18, LILRA6, LILRB3, FGR, AOAH, GNGT2, ZC3H12D, SHISAL2A, DOCK2, VAV1, BTK, FERMT3, ADGRE1, PTPN6, CORO1A, WDFY4, CFP, BIN2, EVI2B, NCKAP1L, ITGB2, CD180, EAF2, CD300LB, LAT2
